Disease: Spinal Diseases
Species: Homo sapiens
Database: DisGeNET, all sources
UMLS: C0037933
Class: Disease or Syndrome

Score 0.1 to 0.3 (1):
PENK

Score below 0.1, mostly text-mined (15):
- SMN1 (survival of motor neuron 1, telomeric)
- SMN2 (survival of motor neuron 2, centromeric)
- STMN1 (stathmin 1)
- SNRPN (small nuclear ribonucleoprotein polypeptide N)
- SNURF (SNRPN upstream open reading frame)
- TNF (tumor necrosis factor)
- ACTB (actin beta)
- AR (androgen receptor)
- CRP (C-reactive protein)
- CX3CR1 (C-X3-C motif chemokine receptor 1)
- PTGS2 (prostaglandin-endoperoxide synthase 2)
- CX3CL1 (C-X3-C motif chemokine ligand 1)
- SMS (spermine synthase)
- VDR (vitamin D receptor)
- RSS
